Organism: Homo sapiens
Source: ChEA3 tissue library, urinary
Content: genes co-expressed with the factor in samples of this tissue

Co-expressed genes (300):
GPR35, SLC25A48, RP11-350G24.2, MTHFD2P1, EFR3B, HMGN1P14, RPS3AP46, CELF4, SCUBE1, FGF8, DCUN1D3, RP11-43P5.1, BCDIN3D, KRTAP5-4, GDPGP1, RP11-93O17.2, RNASEH2B, FAM76A, OPRK1, MSX1, GPR85, RPGRIP1, TTC39C, PPM1N, PDGFA,
ABC7-42418200C9.1, AC004386.4, SDC3, MYOG, TOX4, ELAVL3, SULT1A1, RAB12, PPIE, CYCSP35, LRTM1, TBR1, SEC63P2, MMACHC, UBTFL9, CELF5, LMO3, FABP5P3, FAM110D, WNT3, ZNF333, GPATCH2, OR8B5P, NIFKP4, MINAR2,
LRRC37A, SRGAP2B, ZNF652, PPIL6, RHD, CRB1, PGBD4, CD47, ADRB1, CFAP157, AICDA, FGF18, SEZ6, PCNX2, BROX, TIAL1, ADNP, CDKL1, AC008686.1, SLC22A9, BAG4, CPEB1, CCBE1, ZNF66, MIR9-1HG,
FFAR2, RP11-428P16.3, MON1B, RSRC1, RP11-628J14.1, ENOX1, PSG2, PCDHB1, CCNDBP1, ZNF284, AC091493.1, RP11-321E2.8, SFI1, RP11-200A13.1, ERCC4, SENP2, ZNF578, LILRB1, RP5-928E24.4, RP11-480O10.2, SLC30A7, RP11-354K4.1, PEAK3, RPS6P21, CNDP1,
DAAM1, TRIM38, PAK3, MIA2, PTGIR, SYT14, TTLL5, DPP6, HOOK2, TRIM56, RP11-823P9.3, NOVA1, KLLN, GABBR2, ZNF462, DR1, PPIAL4G, MYO3B, GPLD1, RIC8B, SLX4IP, IL1RAPL1, ALG14, HLA-DQA1, RP11-123C21.2,
RP11-113I24.1, ZSWIM1, DCLRE1C, USP31, ZNF285, USF1, SIX3, EMP2, ZNF277, GSTO2, GSTT4, PCDHGB6, CCDC162P, CSKMT, CTD-2062F14.2, AC004866.3, LLNLF-187D8.1, SERAC1, YRDCP1, FBXL2, CD3G, CTC-479C5.12, RREB1, KIF3B, LPA,
SLC60A2P1, INTS6, AC136896.2, KCNJ3, PTCH2, RP3-461F17.2, EEF1A1P31, RP5-964H19.2, CCDC170, RAD52, RP11-1023L17.2, CCR4, POLR2J2, TSHZ2, ZNF638, LYPD4, CNR2, JMJD7-PLA2G4B, CHST5, ZNF439, SIAE, RP11-473P24.2, FBXL17, ANKRD13D, FANK1,
RP11-321E2.9, PLCH2, XYLT2, RP11-467P22.5, ARHGAP44, RASA4, SYCP3, CDH4, SMAD6, CNKSR2, RPL7P28, RP11-494M8.1, TRIM45, TIMM50, RP11-124L9.1, RPS6KA6, STK31, ACOXL, RP11-124L9.2, RP11-974F13.5, RP11-38O23.4, RP11-848G14.5, RPL35AP22, MIR1915HG, RNF150,
RHOXF2B, RP11-380I10.3, SUZ12P1, RRN3P3, SPATA4, DOK2, U2AF1L4, CTD-2613O8.1, TMEM107, UBL5P3, MOGAT2, PLB1, NMD3, CYP4F12, IGF2, MAPKBP1, TMEM198B, SLC26A5, RP11-507K12.1, MAPK15, SRCIN1, KRTAP5-7, AC074141.3, CRTAC1, AC004980.7,
MIPEPP1, KIAA1210, MRGPRX2, STAG3L3, MSI1, FSTL4, OR9K2, ZNF354B, DCAKD, CYP19A1, C16orf54, OR7K1P, RP5-994D16.11, ARIH1, AC092421.1, STAG3L2, RP5-827A12.2, RP11-463C14.1, PDE11A, REX1BD, RP11-484L7.1, PARD6B, RP11-1023L17.1, ZNF440, RP11-347C12.1,
ACSBG1, ABCD4, RP11-533K9.3, ZNF286B, RIPPLY3, TMCO5B, OSR1, PTK6, NLRP1, TESC, CDH8, RP11-216M21.1, CDH19, RP11-358L22.2, SHOX, KXD1, OR2G2, SPATA17, ZACN, WDR74, RP11-759A9.2, OR5P2, MS4A2, TTLL3, IPO5P1,
SHISA9, KARS1P1, CDRT4, EIF4A2, TRAK1, DNMT3A, PCDH17, MAST4, GRHL2, CTD-2192J16.20, HTATSF1P1, RP11-560O20.1, SNX31, TEN1-CDK3, PLPP5, ZNF586, GTF2IRD2B, RP1-263J7.2, LIMD1, SPTBN5, ZKSCAN1, PIAS2, SYT8, ZNF100, EMX2

Transcription factor: ZNF688 (zinc finger protein 688)
